sideroblastic anemia with spinocerebellar ataxia
Homo sapiens, Harmonizome dataset DISEASES Text-mining Gene-Disease Association Evidence Scores

OMIM mapping confirmed by DO. [LS]. (Human Disease Ontology, DOID_0060064)

Set type: disease
Association: gene-disease associations from automated text-mining of biomedical literature
Measurement: association by text-mining

Genes (23):
GOT1, GOT2, MDH2, SORD, BPIFA1, GATM, GGT1, ABAT, GGT2P, TDO2, PIK3C2A, ALPG, ALPP, ALPL, IDH2, TKT, MDH1, SERPINA7, LDHA, TAT, ACP3, HK1, IDH1
